Phenotype: anal fin proximal radial
Species: Danio rerio
Database: ZFIN single-gene phenotypes, by affected structure or process
Description: Rod-like internal median skeletal support bones of the anal fin, which articulate with the distal radials.
Identifier: ZFA:0000268
Synonyms: anal fin proximal radials
Parent terms: is a anal fin radial; part of anal fin pterygiophore
Aspect: zebrafish anatomy

Genes whose perturbation gives this phenotype (1):
- gdf5 (growth differentiation factor 5): (increased width) gdf5<uu3703/uu3703> (AB) ZDB-PUB-210710-11; (shortened) gdf5<uu3703/uu3703> (AB) ZDB-PUB-210710-11
